Organism: Saccharomyces cerevisiae
Source: YeastEnrichr library GO Biological Process 2018
Set type: genes annotated to a Gene Ontology biological process

Genes (17):
- ATP1 (F1F0 ATP synthase subunit alpha)
- ATP14 (F1F0 ATP synthase subunit h)
- ATP15 (F1F0 ATP synthase subunit epsilon)
- ATP16 (F1F0 ATP synthase subunit delta)
- ATP17 (F1F0 ATP synthase subunit f)
- ATP18 (F1F0 ATP synthase subunit i)
- ATP19 (F1F0 ATP synthase subunit k)
- ATP2 (F1F0 ATP synthase subunit beta)
- ATP20 (F1F0 ATP synthase subunit g)
- ATP3 (F1F0 ATP synthase subunit gamma)
- ATP4 (F1F0 ATP synthase subunit 4)
- ATP5 (F1F0 ATP synthase subunit 5)
- ATP6 (F1F0 ATP synthase subunit a)
- ATP7 (F1F0 ATP synthase subunit d)
- ATP8 (F1F0 ATP synthase subunit 8)
- OLI1 (F0 ATP synthase subunit c)
- TIM11 (F1F0 ATP synthase subunit e)

Gene list: energy coupled proton transport, down electrochemical gradient (GO:0015985)
